Organism: Drosophila melanogaster
Source: FlyBase phenotype annotations (phenotypic class, or the anatomical structure affected)

Genes whose perturbation gives this phenotype (1):
- hkb (huckebein): hkb<1> PMID:7576648

Phenotype: RP2 neuron
